Set: CEBPB (part 3 of 4)
Species: Homo sapiens
Database: Harmonizome dataset ENCODE Transcription Factor Targets
Description: CCAAT/enhancer binding protein (C/EBP), beta. This intronless gene encodes a transcription factor that contains a basic leucine zipper (bZIP) domain. The encoded protein functions as a homodimer but can also form heterodimers with CCAAT/enhancer-binding proteins alpha, delta, and gamma. Activity of this protein is important in the regulation of genes involved in immune and inflammatory responses, among other processes. The use of alternative in-frame AUG start codons results in multiple protein isoforms, each with distinct biological functions. [provided by RefSeq, Oct 2013] (NCBI Entrez Gene Database, 1051)
Link: http://www.ncbi.nlm.nih.gov/gene/1051
Set type: transcription factor
Association: target gene-transcription factor associations by binding of transcription factor near transcription start site of gene
Measurement: transcription factor DNA-binding by ChIP-seq

Genes, continued:
PLA2G4F, LOC100133091, BAGE3, ABLIM3, ADARB1, ACOT2, NXF4, LIPA, MRFAP1, IL36RN, CIDEC, HSP90AB4P, DNAJC10, POLR2F, PET100, PNKP, PKDREJ, C18ORF21, MIPEP, INHBC, KLHL24, CCDC69, PPP1R13L, CLTC, LOC100287632,
PCOLCE, POLD2, C14orf119, HRH4, DLX5, MEGF9, MAD2L1BP, MRTFB, HNRNPD, AP2B1, MAPKAP1, AP1G2, AKR1A1, KAT8, LOC729970, BTBD3, ERICH1, H2AC20, INTS8, CORO1A, C20orf144, ABLIM2, MARCKS, IFI35, PLEKHD1,
APAF1, COPS5, KRR1, PROCR, LOC100131691, TEX56P, LOC100130264, MIR320E, MPPE1, NBEAL1, CFL1, MATN2, HOXA10, CAMK2N2, CHCHD5, KIF5C, NRIP1, NEAT1, CCL3L1, ACOT1, C1orf56, ERCC6L2-AS1, KIF27, CCDC71, DBF4B,
EIF2AK1, KDM4B, HIKESHI, OTUD1, ADAM8, CD1C, PIWIL3, CPAP, NRBP1, PLCD1, MBOAT2, CSTF2T, CD300A, MATK, LASP1, DGCR6L, ACOT7, AHR, PIR-FIGF, EXO1, ELOF1, AMFR, CXCR2P1, ART3, MSANTD3-TMEFF1,
MPHOSPH8, EP300, KIF2A, ALPI, CUEDC1, CLEC4GP1, FAM138B, LOC285692, FAM151B, CYP51A1, CYP26C1, COL8A1, MRPL49, AURKAIP1, NUDCD1, ONECUT2, FOXF1, MIR4451, ARAP1, MAP1LC3B2, PKNOX1, CEACAM1, CDYL, B3GALNT2, CHD1,
NSL1, AKT1, LRRC57, KYAT3, C10orf95, IMMP2L, MIR628, PCNX4, CIRBP-AS1, FAM193B, ABHD17B, LCE2A, NEDD1, LOC100533997, GPX5, PARP14, LIN9, CIMAP1B, HDDC3, HSPB9, HAPSTR1, EVI2B, HRNR, CCS, MXI1,
NUDT13, NAP1L6P, LHX8, E4F1, FUT1, CLCN1, DCAF15, MIR30A, DTYMK, LINC00222, CENPT, MAP4, MIR1-1, MIR4666A, INPP5D, MIR3605, HENMT1, FSTL1, HINFP, FUT3, CFAP221, AP3M1, JCHAIN, IDI1, AK7,
PLSCR1, FZD2, FEZ1, NOL12, CDYL2, DCAF16, ARHGAP33, ATP6V1H, FES, ALKAL2, PJVK, GPAT3, ARGLU1, COMMD8, NOL4, LINC01630, BRD7P3, NMB, CCNG1, A1CF, OTP, MAGEA10, MIR602, MIXL1, PAPPA,
HCRT, GYS1, C1orf53, CBX6, BAIAP2L2, GALNTL5, MIR548AN, LILRA2, HNRNPA0, MIR612, DACT2, CASP6, KDR, MICALL2, ELF3, NIM1K, EXOC4, DUSP11, C18orf54, NDUFAF6, ARC, TRMO, HNRNPA1L2, CKLF-CMTM1, LINC00313,
ACER3, KCNS1, NT5C1A, LRRC19, NEUROG2, MAP3K13, DNAJC15, LIMCH1, LMNTD1, MFAP2, DLST, FGF1, LNX2, DEF6, NUP210L, ANKRD36BP1, PCDHGA12, OMD, CISH, IL22, MRPS18C, MIR600, CPNE1, KRTAP4-3, DENND5A,
POM121C, GNA12, GAL3ST2, FAM89B, KRT16, DCTN1, MSANTD2, NEK9, ZNG1C, GSS, GOLGA6L1, AMD1, METTL26, LINC00612, PBDC1, KIF4A, CTNNAL1, PDRG1, CYTH3, GREB1L, KLHL11, SACK1B, EDF1, HTR7, KDM3A,
KATNA1, DESI2, HMGN3, EVI5, DPP9, CENPV, PLAU, JMJD7, MSLNL, KRTAP12-3, CYP3A5, ACOX1, NYAP1, DHRS7C, GSTM1, CABLES1, LCLAT1, NDUFS8, KRT25, KLKP1, CDH6, MIR4530, LOC284080, NOP56, ECPAS,
CHIT1, GDF9, MIR31HG, LMBRD2, IGFALS, PRKG2, MIR9-2, PKIB, C3orf49, LINC01554, MROH6, CYP2W1, NAT8B, AGFG2, PAAF1, PIK3R1, MAPK1IP1L, GPR19, PNRC2, PPP2R1B, APOF, H1-10-AS1, FIBP, MRPL20, IL5RA,
ERCC5, HCK, PPP3CA, HEATR6, NDUFA9, GOT2, PHKG2, POMP, CD79A, ABHD17A, GREM2, NPLOC4, CLUH, PENK, LIG4, ACSL5, CDCA3, CSF2RA, ASTE1, N4BP2, NUCLEOLIN, ATP6V1G3, MIR4490, CBLN2, FAM182B,
NUDCD2, FAT4, DDX27, NLN, LRRC31, C20orf204, PRICKLE4, MPZ, COL4A4, MANBAL, ATP6V0D2, CDK9, AKR1B1, LHFPL5, ENOX1, HPN, CADPS, LINC00272, LYAR, LOC285074, BRPF3, ANK1, ACTRT2, KCTD6, NT5M,
NCKAP5L, SPEM2, HSDL2, MTFR1, CRYGS, FRK, BCL2L1, CENPS, PRKN, REDIC1, MED6, B3GALT4, NRK, LRATD2, KPNA5, H2AC14, DIPK1A, ABCC3, CDC42EP2, CCDC121, GALP, PACSIN3, SANBR, HTR1E, PLAG1,
LLGL1, CDC14A, FGFBP3, CDK2AP2, PGAP3, HOXB4, NAGK, HAPLN3, MIR1972-2, DYNC1LI1, HLA-E, CFHR3, ELF1, KRT80, MCIDAS, PHYKPL, FBXO45, ATL3, ADAMTS6, LOC401463, MORF4L1, MIR548M, AGAP11, BRD3, DISP2,
EXOSC4, OCIAD2, ATOX1, DTWD2, MYT1L, PPP2R5B, ADPRH, PRDM7, OGFOD3, NIFK, CYB561, MIR485, CEBPZ, ASF1A, PRXL2B, EPHX3, CTRB1, FABP6, DNAJB9, FCGR2C, CIMAP2, CAPN2, EIF3J, LOC100507250, GHDC,
OGFR, ANKRD39, MXRA7, MAP2K7, HECW2, PIGM, DDX19B, DSE, CEP131, NOP10, MUSTN1, OBP2B, KRTAP2-4, DHX15, AMPD2, PGLYRP1, PIF1, MAF, CDC37L1, GLYATL2, PIGK, ORC2, NFKBID, MIR4733, PCNT,
OLMALINC, HES7, CMTR2, CYP2D7, LBH, RESF1, PDCD11, FBXL19-AS1, MIR93, INSYN2A, GTF2B, CSTL1, AKAP5, IGF2BP2, LOC283440, DCP2, EDAR, MARVELD1, ANKLE1, CCDC162P, CEP170, VPS26C, NDUFB2, FAM3B, ARHGAP11A,
GDPD2, LOC100507501, MIR374B, CDH3, NSG2, GARS1, PNN, F11, KCNA5, MYBL1, MPC1, CNBD2, MAT2B, MIR215, NDST4, IFT172, EDEM2, MIR4323, ANTKMT, HSPE1-MOB4, FAM91A1, LIMS1, MACC1, ATP6AP1, NCOA6,
BEGAIN, CCDC61, CCNB1, PDK3, ATP11B, ELP2, PARP4, TEKTIP1, HOXB8, H1-2, DDB1, C19orf53, MICAL2, MIR638, ENHO, LOC100287036, HSD17B7, NTF3, IGFBP1, FRG1BP, MIR570, P2RX1, FHIP2B, LY75, ARRDC2,
AMOTL1, C8B, HNRNPH3, HMX3, FAM76A, PCIF1, MROH1, IGSF8, FARP1, HSP90AB1, NUP43, GPI, HRAS, FAM241B, LOC100132352, FAM86C1P, PEF1, DCPH1, DNM3OS, DNAJC5, MIR489, HLF, NSUN7, MASP1, CRTAP,
OR10A6, MAP7, LONP1, LGALSL, MAGEA3, CYP2D6, MIR4483, CYTH2, MIR3148, LINC00184, ARL14, DSCR9, ITSN2, HDLBP, BRINP2, EIF3CL, NAAA, HDAC8, PLK2, PAQR4, MEGF10, DNA2, LINC00200, P2RY13, GAREM1,
MAP3K14, L3MBTL1, CCDC107, CGRRF1, CYBRD1, APOA1, GRHPR, PLS1, OR52K1, DDX31, AP5Z1, LRRC61, C9orf43, CENPH, ALDH1B1, CSDE1, DCTN2, PANK2, GPD1L, CBX7, MRPL47, ACSF2, JUND, BASP1-AS1, KLF5,
CCNB1IP1, FBXO32, LINC03040, ATP1A2, ABI1, PIGT, FGG, HS3ST5, DSC2, CEP41, MTMR9LP, KRTAP10-2, PRKAG3, BRICD5, C1RL, LOC151475, C5, MTPAP, MNAT1, ANO10, LOC100507577, FANCF, GJC2, NHEG1, CFAP410,
C18orf32, MIR4656, CCDC191, FLYWCH2, CBLB, LOC100422737, DYTN, SIRAL1, HSPB2, MIR4526, GRM5, FFAR4, KCNN4, MIR4514, ELAC2, PALM3, ATP6V1D, GNAI3, MIR542, H2AC11, HMGA1P7, NUPR1, CECR7, PITPNC1, MIR1284,
DGLUCY, AKR7A2P1, GMPR2, OCSTAMP, ACCS, CYB5D2, NPM2, LRCH4, CFD, PARP16, DCTN5, FBXO28, LOC643542, LOC646903, LOC100506746, FBXO24, PI4KAP2, RAB5IF, MIR3158-2, LINC00163, ARL10, CLEC16A, BCL11B, LOC221122, CLUHP3,
DDX11L2, ASB2, KRT73, CXXC5, OR10S1, MPP1, TMT1A, NOL8, PPP5C, CKAP4, LOC441601, KCTD21, MOV10, E2F4, ANAPC7, CLGN, ADNP2, CYP2C9, MIR345, CPNE2, FAM219A, LY6K, MIR1258, CLLU1, MIR1252,
MTHFD2L, KIFC1, C4orf33, CCDC12, MCF2L2, NIPAL2, AP5M1, EXOC6, MKLN1, BRAF, PARN, CASP7, ABHD11, CCDC122, LOC100287792, APOC1P1, FUT7, COBLL1, MAD2L1, NAPSA, PHOSPHO2-KLHL23, CYP4V2, MIR365A, PRINS, DPF3,
CYB5R2, KCNN2, GANAB, ARHGAP30, LRRC75A, DBX2, ARID1B, ARHGAP24, MRAS, APLP1, BTRC, APOL6, CP, CUL4A, MCRIP2, FRMD8, NFRKB, PAPOLA, KDM8, PCDH8, HOTAIR, GARIN5B, CARD9, NDUFB6, MRPS25,
PARP3, KCNJ16, DCAF4, EIF3E, LGALS3, DAB2, EP400, GOT1, FAM53A, PCDHGA2, NOVA1, CTPS2, BST1, EXOSC8, KCNH4, AADAT, DUSP5P1, ARF5, FOXL1, OAT, PGM3, FGF8, PNPLA6, IKZF5, LOC100505658,
LINC00323, LTB4R2, FDX1, ADAMTS17, NDUFS1, HIF1A-AS2, F10, PLA2G2E, ATP6V1G2, FAAH2, DENND6B, DPAGT1, OCA2, KIAA1755, PNPLA8, ANXA3, EIF2AK3, DDX50, KPNB1, LOC100129148, ARSF, PCMTD2, HCG18, NFKBIE, PAH,
FBXO16, NPRL2, MIR2277, ELP6, GMNN, CRAT, ARRB1, FAIM, PON2, LOC63930, LRRC58, EIF2A, MCMDC2, PNLDC1, ARL6, MIS18BP1, HP1BP3, CEBPB, GH1, ETV6, MAPK6, BTK, LCMT1, PRAME, HLA-DRB5,
LINC00161, N4BP1, MRPL57, OSGEPL1, ACADSB, LMBRD1, PER3, PCDHGA7, KRTAP10-4, CPT1A, HNRNPUL2-BSCL2, FUCA1, LINC00494, ICAM3, KIAA1328, H2AC15, GSG1, MT1X, APPBP2, B3GNT6, BTBD19, OAS2, ANPEP, NSUN5P1, NCOA7,
ABTB3, EML3, HDAC1, MIR4519, MIR4478, LOC653160, CSNK1A1L, ATPAF1, LRWD1, GATA1, HMGN5, JTB, CAPN5, FZD1, MIR2110, FLNB, GPR84, ICAM2, PLK4, MIR3200, GRB7, CIB4, MPP3, MORN2, PIGN,
LYPD1, NUBPL, CDK6, LOC283335, LINC00466, PLIN3, CCDC167, LCE2C, DNM1, MIR3653, ADGRG1, CHCHD6, ATG4A, EIF2S3, CACNA2D1, MFNG, PEX11B, MED1, KLHL22, PARPBP, FLJ37201, ISM1, CLUL1, FIGLA, MYT1,
CCDC13, HYCC1, CIROZ, AGBL3, PPP2R3C, LOC100287042, ETS1, LOC113230, ARMC7, PLS3, PROK1, GCK, PLEKHO1, GXYLT1, CPVL, MIR30B, LARP4, FLNA, GZMK, CLDN25, MGAT5, C2CD4D, COA3, NSMCE4A, LOC284648,
BLOC1S1-RDH5, BRD4, LOC100507377, GRAMD1A, MYG1, LOC100129216, EFCAB12, CCDC137, ENPP3, EIF4E1B, OSBPL9, LOC100506274, MIR641, LOC100506730, NUMB, BHLHA15, MORN4, IL17F, FGFR2, LOC729739, EML5, MRGPRG, PIP5K1C, GPHN, CMTR1,
HSPB8, HROB, MIR3184, CENPQ, CRTC2, PROKR2, ACP1, FCGR2B, MIR601, AGTR1, CIAO1, ARFGAP1, DMAP1, FRAT2, MPO, BCO2, H4C1, LOC100130673, MIR324, MAGOHB, FZD6, FTSJ1, ANKRD12, GALNT11, BPESC1,
NQO2, CIPC, MIR517A, NKX2-3, MIGA2, AP1M2, LYRM1, ACO2, H3C8, FHIP2A, RIOX1, AP3M2, LOC643339, PIEZO1, MIR3165, BMP4, ERI2, PMS2P5, HMBS, GPAA1, GATD1, SAXO4, GATB, MIR140, OR6C75,
GPN3, LOC100507346, CLEC3A, LRP1, CD1D, EFNA5, ADAMTS12, IFNAR2, NT5C, CPS1-IT1, PRKD2, NNT, DNM3, KIAA0232, GAL, PLEKHG4, MLH3, GRIN3B, AKAIN1, DHDDS, C11orf97, NRP1, HMMR, SLC67A2, CFL2,
COX8A, MIR425, ATAD1, TENT5B, FAM135A, MORC4, MYCBPAP, MTRES1, CLDN23, FBXO4, ALK, MIR4642, GATA2, ACTRT3, ECSIT, FOXE1, DNMBP, RTL10, AREL1, GNPNAT1, EIF3H, PNPLA2, HIC2, APP, MIR202,
RIPOR3, CILK1, CFAP58, MZT2A, METTL5, IL20, KTN1, HMCES, C8orf48, CTDNEP1, LTBP3, CRKL, LPCAT2, CLEC12A, KIN, DAPK2, MMS19, LAP3, ABCD1, IFNA8, LOC643923, PCOTH, HNRNPUL2, LINC00460, H3C1,
GBA3, FAM216B, CIB3, INCA1, CCN3, CYTIP, AGTRAP, CASP2, PCBP4, CST5, JAG1, MIR4676, HTATIP2, FTSJ3, OSGIN2, MGME1, MIR200A, DDX53, ANXA7, FOXH1, CD164, DECR2, ACYP2, CASP8AP2, FOXP4,
HDAC7, DDX60, IFITM2, CIAO3, DDAH1, CPO, CALM3, ESD, MTA3, B9D2, LINGO3, KNSTRN, IDO1, P3H2, CAPZA1, LCNL1, ARFRP1, DSG3, CDK5R1, CTSL, MIR937, LMBR1L, CCDC149, MIR4420, FBXW5,
MAPDA, BIN3, SPACA9, ATP8B2, IRF7, MOK, DHX57, CYB561D1, ABCA13, CPE, IL12RB1, MIIP, LOC100289650, BCAS2, GTSF1L, ERGIC3, NIF3L1, HERPUD1, CABS1, MOB4, C17orf107, ATG2B, PATZ1, MIR301B, CALHM3,
ABRACL, LRFN2, DHX33, CCDC89, HBZ, DBF4, PIK3CD, MIR1282, ABCD2, MASP2, ARFGAP3, EEFSEC, FLJ44635, CDC34, PROP1, PLA2G7, H3C6, PIH1D1, DLX2, KPNA7, OPRM1, MCUB, CRYZ, FZD5, FMO9P,
LOC100287015, CDK8, MECR, EMC7, ARPC3, CLDN1, PCDHAC1, MTF2, IFT46, LRP8, HES4, LOC642852, NIPAL4, NDUFA13, APOE, ESRP1, CBR1, MT1F, AVPI1, MAST1, NPTX1, FAR1, DDX10, CGAS, MDP1,
CEP162, PABPC4L, FAM234A, PABPC1L, DTX1, FAP, MIR378E, MS4A8, C19orf47, NOPCHAP1, OR10G8, MATR3, PCDHB15, MIR4471, CLEC14A, GMPR, GPR156, ODR4, INTU, DNAH11, MCM2, BCKDHA, OR5B21, ACADM, PDSS1,
MIR3925, CREB3L4, GABPB1, LLGL2, ARHGAP42, GPATCH8, AFF1, MT1G, ANXA2, PDLIM4, CTNNBL1, L1TD1, CMPK2, CCDC141, BAZ1B, BDKRB1, MIR4787, DHCR24, EPB42, GPR87, DRC2, MOSPD1, PDIA4, COL23A1, ANKIB1,
MIR3960, ERAS, GLIPR1, PCDHGA10, KIAA1671, MARCHF3, CSRNP1, NFKB2, ME1, CDADC1, FOXO1, KCTD12, CNN1, CLK4, GAPDHS, LPAR1, CLEC7A, GSAP, HEPH, CBX8, HOATZ, SMIM29, ATP7A, HGD, GPR15,
KLC2, PICK1, C16orf95, USF3, OTUD3, OGFOD1, PHKA2, ABHD14A-ACY1, GARRE1, BMP5, LUC7L2, FRYL, LAMP2, MTERF1, PPP1CC, CTU1, CFAP36, CAMP, DNAAF6, MIR4482, HTR1D, PACRGL, GLB1L3, ANKRD22, NBEA,
LOC100505912, ARHGAP29, NSUN6, KDM2B, PLA2G2C, PIK3R4, PFKL, MIR3176, PEX2, TEDC2, C1QTNF9, APBB1IP, PRDM10, LMBR1, GIPC2, LCAT, GOLGA6L5P, APEX1, MLF2, LGR5, MRPL2, PGM1, FUT5, ORC1, AGT,
LSM11, LRRC3, CEP63, MIR3687-1, NHEJ1, FHIP1B, HTT-AS, LINC02716, ITIH3, CBX5, DNAJC7, DONSON, LOC728613, HSPA2, IQCH, CTBP1, CISD3, DUSP18, DACH1, ACACA, CBFA2T2, CCNI2, PRAM1, ALG1L1P, MAPK7,
MIR524, MIR4729, HMOX2, FEN1, HAR1B, EID3, LRRC26, KIF24, MITD1, NMNAT2, AIFM1, CHRNA1, FLJ33534, DNAJB4, KRI1, FCHO1, PEA15, MIR3656, SINHCAF, CATIP, MIR770, ANAPC11, ORC4, LOC100289361, C1orf116,
HNRNPM, CYB5R4, PPP2R1A, CEP78, MGMT, LOC100506023, DAPP1, B4GALNT2, NT5DC1, EML6, C14orf93, ABCB11, SAMTOR, IDH3G, GBP2, MIR3664, OAS3, IQCB1, PLSCR3, CDK11B, MIR26A2, KIDINS220, ATP13A1, LRRIQ3, KEL,
MIR191, PHF14, GNGT2, KLRG2, ACKR4, PPP1R14A, ARF3, GP2, LRIG1, GTF3C6, LRRC59, ANXA5, GPR157, DKK2, PGCKA1, IL19, HMGA1, MAP4K5, DHX9, PLAAT3, CCDC77, MS4A3, DNMT3B, BACH1, CDK2,
HMGCS1, BRK1, GARIN4, HERC1, ENTPD6, LAMA2, PHLDA3, KSR1, GALNS, MIR298, BACC1, ADGRL1, PDZD11, BAGE, MARK1, EGLN2, HS6ST3, GAB1, GUSBP5, FBXO48, INTS2, NPC2, NUP188, MIR142, PPP1R12A,
DSTN, C1orf220, MKRN1, LOC100272217, KRTAP19-3, CXCL1, KRTDAP, KLHL7, PPA2, CARD19, NF2, DNAJC14, MAPKAPK5-AS1, ENDOV, CLCN4, EML4, NFIL3, FAHD2A, CSF3R, MYH3, LRRC40, LOC100192426, HPGDS, GIMAP1-GIMAP5, NTSR2,
MIR4657, LOC100131635, BTC, HCRTR1, VEGFD, INTS15, MIR34B, GALNT3, NPHP1, LOC100129046, KLHDC7A, IRAK4, LOC400548, CISD2, NUS1, ARMC9, CIART, MAF1, MGRN1, LGALS3BP, PITPNM3, GSTK1, MIR4304, KLHL34, MYEOV,
LOC407835, CCDC88A, CYB5R5, NDUFAF2, DUSP13B, MIR3618, LOC100289656, L1CAM, LOXL1, DNAH6, OPTN, INTS12, KCTD18, MIR610, MTFMT, GFI1B, INTS3, BTLA, HCRTR2, ANKRD11, GTF2H5, CAPN1, CNMD, GABARAPL2, DMC1,
AQP4, COMMD4, PEX7, KLF7, EXOSC2, GPR3, LHFPL2, ELMOD3, COX17, EARS2, LOC100130880, PER1, ESYT2, CPLX2, MIR196A1, PRKCD, MGAT5B, NOXA1, COXFA4L3, FOXF2, PCYT1B, MIR152, CD276, OR2S2, ABCC4,
MRPL17, ABCB4, ATP5PO, LINC01194, LACTB2, LAMTOR5, MIEN1, LOC257396, OTOL1, KLLN, CENPP, DCLK2, NDUFA1, FLJ13224, INKA1, PHACTR4, MANF, DSTNP2, EBLN1, MAGEA12, OPTC, DNAJA3, ACTB, MYBBP1A, ATXN7L2,
NOM1, MAGOH, BTF3L4, INKA2, METAP2, DZIP1, PI3, AXDND1, CASC15, IDO2, EPHX2, GEMIN2, EXOSC1, ITFG2, MARVELD2, GPR180, PKM, DIRAS2, LOC100128164, CSRNP2, PAQR5, DCDC1, AURKA, MIR3926-1, B3GNT9,
G3BP1, FANCE, GPX8, MIR498, AQP11, DOK3, CIMAP1C, PPP1R2C, FARSA, CFAP95, NFU1, FLAD1, SNHG32, KCNJ5, LOC646938, DENND6A, C19orf44, PPP1R9A, INPP5F, C1orf226, LARP6, HSD17B7P2, MC5R, NOL4L, MIR933,
LOC152225, MIR4426, EHD4, ARHGEF19, OR51B5, BCAT1, MIR4442, NOL6, RUBCN, PLCZ1, PCDHA12, LOC285000, FGF21, CERS1, GLRX2, CALB2, MBLAC1, POLD1, PCBP1-AS1, DDX11, GSK3B, MIR4256, NUMA1, PHTF1, MIR4470,
DTNBP1, PGGT1B, PHF11, IFIT3, KRTAP9-1, LLPH, CD47, DBNDD1, MCTS2, PAGE5, FAM186A, LONRF2, CA5A, MIR4663, CYP2B7P, LOC647323, ASB15, ASB3, ANP32A, DIAPH2, LOC100129518, LOC100505549, EIF2B1, KHK, FRG1,
NQO1, ADGRG7, HID1, ANO8, ACTC1, GUSB, ADRB2, ODC1, FCGR2A, DMRTA1, CALHM4, NSD1, BAHD1, ATIC, LIMK2, ABCA11P, CDKN2A-AS1, CCDC50, ARMCX3, EFHD1, GORAB, GLT8D2, CNBP, METTL8, KMO,
METTL3, FGF18, EDC4, CTXN3, GTSE1-DT, IGFLR1, POLR2G, BLVRA, MIR3659, PIGA, NOP58, AIF1L, MUC2, GTF2A2, FGD4, GPR132, HAS3, PRDM6, MIR484, NUP210, H2BC17, GTF2E1, CAMK2G, CNOT1, MYOD1,
CALCOCO1, LOC388849, DDX25, CERS5, AFP, ATXN3, CETN4P, CLTCL1, MIR1827, FBXO21, PDCD6IP, CDKL3, RPP38-DT, PLCB3, MOCS1, C2CD2, GPR37, DIDO1, PRELID1, DST, NCS1, CORO6, CFAP418, CDC42BPG, CNEP1R1,
PCBP1, EDEM1, CFAP46, KICS2, DDX18, FAM204A, MIR4516, PEX19, ITGA6, CDIP1, DIO2, MIR4488, NEUROD6, DUSP10, FIGNL1, ERLIN1, HDC, MOGS, NAV3, EXOSC7, ELOVL6, CDK5RAP3, FILIP1, CHURC1, COQ4,
LZTFL1, COQ5, C8A, CHCHD4, CENPC, NEK4, DYRK3, CCDC82, LATS2, ARL17A, MIR563, ADNP, NMUR2, NCK2, MID2, CRACR2A, PPARGC1A, CEACAM18, LYL1, DGCR11, FBLN1, BRD9, HECTD2, COL20A1, LOC644145,
MRPS9, CYP24A1, CYP8B1, KLHDC10, MIR4427, ABHD17C, ATG3, MIR3150B, MIR876, MTMR10, EIF2B2, POLR3B, AQP10, LCN8, AKR1E2, CA5BP1, DDX54, KATNB1, EIF3K, CLIP4, KCNA1, MBL2, MAMDC4, ADAMTS3, BKGD,
OVOL1, AKTIP, GLB1L2, FEM1C, PDCD1LG2, GPR151, BCL2L12, LRRC41, MSTO2P, NBAS, LOC728752, NDUFA12, ANGPTL3, KDM6B, LOC100129345, NKD1, KRTAP19-7, KHNYN, CES1, DANCR, LOC100129083, POR, CHGB, LPIN2, MIR2278,
KRT10, LPAL2, KCNG4, MIR4756, CACNB1, ARID3A, DNAJB2, CCDC78, DUS3L, PRICKLE3, CCDC85B, C5orf52, FHOD1, CLASP2, KRT79, NRCAM, OR6C70, GMIP, CSE1L, GDA, C10orf90, HCAR3, OCRL, COMMD3, IMPDH1,
GALNT10, GRK2, MZB1, PCGF1, IER2, ISOC2, OR2T35, NDUFA5, H2BC11, MARCHF6, NDUFA6, MRI1, ARL6IP6, GEMIN4, PEX14, RTL8C, NAIF1, E2F7, NVL, GPATCH11, CFP, CHRNB1, MIR320C2, LOC400958, ZNF875,
MIR4690, MYPN, BUB1, OR5C1, LNPK, CALM1, HAUS5, FOXD2, PNPO, BFAR, ELAPOR1, OSR2, LRRC17, ACYP1, PLCB2, IDUA, BCL2L10, C6orf62, NARF, B3GALT1, LUZP1, PAFAH1B2, C11orf87, PRG4, ARMC8,
LOC401134, CDK4, MED29, ARL14EP, PLD5, PRELID2, FBH1, MAPK3, FAM86DP, NFATC2IP, EGLN3, LRTM1, FLJ37035, CCDC43, AHCYL1, KLRC4, LOC285819, MRPL11, NRSN2, GPRIN2, MAG, MIR3662, CCDC80, LOC100507443, DNAJC17,
ATG4C, EIF3A, ATXN10, PAF1, NMRAL2P, KIF3A, CDC42SE1, CFAP119, KIF6, FAM138F, ITPKC, PPM1B, ADAMTSL4, LZIC, DERL2, NDRG3, MIR4285, HOMER2, MTCH2, MIR1288, NANOS2, CNDP2, CRYBG2, HABP2, PCK1,
OXT, NDUFA2, FBXO41, MIR550A1, LOC644656, C5AR1, BOP1, MAK, LINC00240, MIR296, MIR216B, DEPDC1B, M1AP, ATG9B, HERC4, NDUFB10, LOC100128714, PDE4A, NOXO1, NDST2, IPO11, BMAL2, IL23R, EEF1A2, CALML3,
MIR320B2, LOC100507217, LDHAL6A, MIR4739, ERI3, ATP5F1E, CENPK, FOXL2, LHFPL3, CLEC9A, OR6B1, NOL7, LINC00525, GRHL1, OGA, KLHL15, PPP1R14B, CEACAM8, BHLHE40, AKR1B15, POLR1C, EPB41L4A-AS1, CDK17, MIR200C, NAA10,
BTBD10, MRPL53, EP400P1, PNKD, LDLRAD3, TENT4B, LMAN1, EXTL1, P2RX4, BNIP1, CSNK1D, GTPBP8, LIPH, AJM1, CST3, APBB1, MDK, HSPA12A, LOC100131289, MTX3, MDS2, ALOX12, MYNN, ABCA12, DSCAML1,
AIP, MICAL1, GPRC5C, KDM4A, NHLH1, MIR4716, DNAJC25, GCOM1, ACAT1, HPCAL1, MRPL24, FAF1, AATF, AWAT2, KCTD14, AP1AR, FLII, POLR1D, PRIMA1, CDV3, MAP3K9, MPDU1, G6PD, PEX3, POLR3F,
NPL, MIR1225, FUT8, CLEC4M, DQX1, GPHRB, GSTZ1, PARP9, GSDMC, MORN1, LACTB, KIF21B, H2AC17, MIR921, LOC440028, ATG14, CD58, PPM1D, CPEB3, INF2, CNST, COPS4, FLNC, MIR4255, IL2RB,
NAP1L4, IRAG2, POFUT4, HMGCLL1, AKAP10, CROCC, ABCB5, MRPL48, MIOS, MRPL43, HPD, FAM50B, BPGM, LAGE3, CR1, GUCY2D, PODXL, ALLC, CLSTN2, CES3, SPMAP1, POLB, ATP8B1, GPC1, MIR561,
NFKBIL1, DGKH, PDIA5, BPIFC, DOCK4, AKR7A3, PARD6A, H4C14, CAPN12, LRRC1, NAA50, OR4M1, AADAC, CCNQ, MCCC2, GPS2, POLR2A, ISYNA1, LILRB1, MBOAT7, HCN2, MIR3689B, BCS1L, CHST2, IL33,
IRF6, COL14A1, EEF1E1-BLOC1S5, PITX3, SLC49A4, IPO9, PDPN, ELK1, DOCK2, IL9, PDGFA, ILKAP, VIRMA, MAP3K19, MIR4648, AMER2, MS4A6A, COG4, MIR651, LOC100506585, E2F5, OR52A5, CCDC198, PIAS2, HMOX1,
HSPA14, PRND, C4orf36, PHEX, CFAP57, PPP4R1, FXN, GTF3C3, CDC37, LINC00112, ETNK2, ACSL1, NAA15, FBXL17, NCKIPSD, JADE3, ATG16L2, CLXN, HIVEP2, HEG1, HOXD3, MIR1908, FAM32A, MPV17L, DOP1A,
MIR147B, MYCBP2, LCE6A, HS3ST3B1, GBP3, MED21, PNMT, MVP, ANXA2R, CD70, CCDC102A, CTTN, CTPS1, HYPK, CSNK1G1, EMC6, ASAP2, DNAJC11, ABCA4, MRPL38, CYBC1, AK3, PGP, HSPA4, DOCK10,
LIFR, GATAD2A, KLF15, ILF3, DLGAP5, CHIC2, MRPL3, AKR1C3, DDX6, CLK1, OLIG2, NFS1, POLR2J2, CCDC28A, PLD1, MAIP1, ABAT, OSTM1, FOXQ1, BAALC, PIR, CCR1, G6PC1, POTEF, DIRAS3,
ACTR3C, HNRNPR, CDC42EP3, DNAJA1, DNAH10, ADGRL4, GJA1, ASF1B, PHPT1, HDGF, PIGZ, FBXO5, PGAP1, PPP1R27, OAZ1, AUH, NEO1, B3GNT8, FEM1A, HOTAIRM1, CDS2, CNIH4, DGCR2, C11ORF48, QNG1,
KHDRBS3, MASTL, EBPL, FSCN2, C10orf67, CMAHP, DRC9, GRK6, MIR188, MIR4515, KRT18P55, PPIL6, H2AC25, GTF3A, MON1A, OGFOD2, ITGB7, DDX5, EEPD1, PDGFD, NCAPD2, NID2, NUFIP1, IFNAR1, PCDHB13,
HPF1, MRPL19, MCEE, DCP1A, MICU2, LOC388942, FAIM2, CHD3, EPHX4, PAPSS1, SLC71A1, CPTP, COPG2, PAN2, NEDD4, EIF4EBP1, ERVK13-1, JMJD1C, ESPL1, POU3F1, PRKCE, CRB2, C3orf38, LOC100130298, FMC1,
KANK1, ARFGEF3, ANKRD50, BLCAP, TENT2, HTR5A, MIR4785, HTR3A, PPM1L, OPRD1, FAM171B, KATNIP, COPS8, LRP5, CFH, DNAAF4-CCPG1, EHHADH, GRIN3A, HACD4, IKZF1, MRPL14, PROC, KPNA1, DEFB128, CDKN2AIP,
NDUFAF4, MIR4282, EVPL, PRM3, HOXA11-AS, DDX12P, CLEC2D, CHAC2, PPP1R15B, CSNK1G3, MSRB3, CLEC1A, CASP5, PPM1J, MIR3654, PLXNB1, ATOSA, MIR4281, C22orf23, EHD3, ERMAP, GYPE, CEP97, B3GNT2, DCANP1,
NUP37, PIGH, EIF2B3, ARHGAP22, PABPC1, NANS, NEURL3, MMS22L, IARS2, FAM169A, LINC02897, DUSP12, FGF14-IT1, HACD3, KCNE1, IZUMO4, FAM43B, CIZ1, PMAIP1, BZW1, MYOCD, PAGE2B, MAFK, PAQR8, ARSB,
ATP5MF-PTCD1, KBTBD4, ATOSB, BRWD3, GTF2IRD1, GP6, KLRC2, PI4KB, KRTAP16-1, GOLGA2, OXSM, KCNS3, EMP2, MALSU1, RLIG1, CNR2, PDCL2, RIGI, MEG3, MNDA, ESRP2, EHMT1, MIR3131, CCDC144BP, PARP10,
KIAA1586, FCF1, GRN, ACAP2, FCER1G, MECOM, DDX11L10, ALKBH5, PILRA, CRLF2, MC1R, MIR3134, CD9, BARD1, ATOH7, PPIEL, CAMKMT, MRPS22, NUDC, BTBD9, DHRS1, GNG3, MRPL15, EIF1AX, IKBKG,
PIK3CB, DNPH1, CEBPA, TENT5A, CCNQP1, C11orf21, HSPA9, COL18A1, KIF13A, MPL, C17orf100, CDCA7L, GLRB, NPPC, LCA5L, CLDN14, DOK2, PKD2L2, ARL8A, HIBADH, HMGN4, GNB1, CREBRF, MIR378D2, LOC644554,
MIR766, DEAF1, BEST1, COQ9, NKX3-1, MAPK1, CIRSR, ARID2, FAM171A2, NDUFAF8, MIR4696, BOC, MEOX2, PCDHGB3, MIR4713, GLDN, MIR3926-2, MIR4308, HMGB1, JKAMP, LINC00515, C2orf69, FTLP10, OR5P3, LOC81691,
LINC03122, OSBPL5, CCDC87, ATP5F1A, PHETA1, NLRC5, PRB3, HUS1, NDFIP2, LOC286114, AHCYL2, DLD, AP5S1, DLX6, H2BC15, MIR4664, CCDC47, LEPR, KIRREL3, LRRK2, NFKBIB, MEPCE, LINC00473, GCM1, NCAPG2,
KIAA0753, FOXA3, NETO2, FRY, MDFIC, CTBP2, IFI27, FAF2, NEUROD1, COPS2, HSP90AA4P, PKNOX2, MAL2, BCKDHB, ETNK1, H1-1, LACC1, ADAD2, ADPRS, AKAP13, ARF4, BCL10, GSDMB, NOD2, NRBP2,
ARL16, DHX36, ENY2, BBOX1, AP4M1, CRPPA, PIK3CD-AS1, FNDC11, C17orf75, PODXL2, CRYBG1, NDEL1, EEF1G, PANX1, APPL2, AADACL2, MIR17, ABTB2, ANKRD13C-DT, GNRHR2, CD5L, AIMP1, DNAAF1, AFDN, AGA,
JAKMIP2, KCNV2, DMP1, IRX3, LOC441204, FMN2, DDX1, NKAPP1, COX7C, MIR548C, BAIAP2, IL18R1, NR2F6, NEIL3, C5orf24, MIP, PRIM2, DGUOK, MGAT2, MYF6, BRPF1, LRRCC1, MRPL40, CAMTA1, LUZP6,
NCF4, ELANE, DIP2A, ERAL1, CLBA1, CUL2, ATXN1, MIR4728, MED17, FBXW11, CCDC97, GPR137, POLR3H, GJB7, LRRC37A3, PDF, MAPK9, MIR4773-2, NAT8, ITPK1, AGFG1, WHRN, APOL3, OGN, FAM199X,
CTSD, MIR4755, AGAP3, CIB1, LRRC32, E2F2, CCDC134, PLAGL2, NUDT9, KCNMB2, MORF4L2, CTC1, ATP8B5P, OSBPL8, NID1, ARFIP1, ETFA, ATPAF2, LOC158435, ICA1, P2RX6P, CCNDBP1, HPX, ENTREP3, BACH2,
MSLN, LAMTOR1, MAMLD1, LINC00111, MRPS27, IFITM3, CSTB, IRF3, MUC12, DGCR8, HCCAT5, CYB561A3, NTMT1, KCNJ11, DHTKD1, MIR125B2, KIAA0586, PARP2, CTBS, GLMN, GGT6, AHSA2P, MAT1A, MLLT11, HEXA-AS1,
FANK1, HELQ, MYCBP, MIR3652, MRPL45P2, MIR4706, KIF16B, CD8A, MIR4707, BUD13, GPRC5B, LOC146481, OR52N4, CLN5, NINL, ARHGAP9, AK8, MIR1250, FXYD7, RTRAF, COL13A1, LOC100129361, CCT8, NAP1L1, BANF1
